Streptomyces davaonensis JCM 4913: curated Gene Ontology annotations
Source: UniProt-GOA
Evidence codes: EXP inferred from experiment; IDA direct assay

transaminase activity (molecular function, GO:0008483)
- rosB (8-demethyl-8-aminoriboflavin-5'-phosphate synthase): enables, IDA PMID:27062037

antibiotic metabolic process (biological process, GO:0016999)
- rosB: involved in, IDA PMID:27062037

plasma membrane (cellular component, GO:0005886)
- ribM (Riboflavin/roseoflavin transporter RibM): located in, EXP PMID:22136195
